# CUGACAU

Organism: Gallus gallus
Source: miEAA, miRBase Seed family mature

microRNAs (1):
gga-miR-6660-3p
